Set: abnormal facial expression
Species: Homo sapiens
Database: Harmonizome dataset HPO Gene-Disease Associations
Link: http://compbio.charite.de/hpoweb/showterm?id=HP:0005346
Set type: phenotype
Association: gene-phenotype associations by mapping disease genes to disease phenotypes
Measurement: association by data aggregation

Genes (53):
ACTA1, ATP13A2, ATP1A3, ATP7A, CC2D1A, CREBBP, DCTN1, DMPK, DNM2, DPM2, DUX4, FMR1, FRG1, GMPPB, HPSE2, HSPG2, KDM6A, KMT2D, MAMLD1, MT-CO1, MT-CO2, MT-CO3, MT-ND1, MT-ND4, MT-ND5,
MT-ND6, MT-TF, MT-TH, MT-TL1, MT-TQ, MT-TS1, MT-TS2, MT-TW, MTM1, MYH3, NEB, PABPN1, PANK2, PAX6, PIEZO2, PNKD, PRNP, RYR1, SLC20A2, SLC52A3, SLC6A8, SMCHD1, STAC3, TAFAZZIN, TH,
TPM2, TRIM32, UBA1
